# cellular response to gonadotropin-releasing hormone

Organism: Sus scrofa
Source: Gene Ontology annotations
Aspect: biological process
Evidence codes: IEA electronic annotation

Any process that results in a change in state or activity of a cell (in terms of movement, secretion, enzyme production, gene expression, etc.) as a result of a gonadotropin-releasing hormone stimulus. Gonadotropin-releasing hormone (GnRH) is a peptide hormone responsible for the release of follicle-stimulating hormone (FSH) and luteinizing hormone (LH) from the anterior pituitary. GnRH is synthesized and released by the hypothalamus.

Genes annotated directly: involved in, IEA (4):
- CRHBP (corticotropin releasing hormone binding protein)
- GNRHR (gonadotropin releasing hormone receptor)
- GPR173 (G protein-coupled receptor 173)
- GNRHR2 (gonadotropin releasing hormone receptor 2)

Identifier: GO:0097211
Synonyms: cellular response to GnRH; cellular response to gonadotrophin-releasing hormone
Parent terms: is a cellular response to peptide hormone stimulus; is a response to gonadotropin-releasing hormone
